combined oxidative phosphorylation deficiency 36
Rattus norvegicus, Alliance of Genome Resources disease annotations

A combined oxidative phosphorylation deficiency that has material basis in homozygous or compound heterozygous mutation in the MRPS2 gene on chromosome 9q34.3.

Identifier: DOID:0111482
Synonyms: COXPD36; MRPS2-RELATED CONDITION
Parent terms: is a autosomal recessive disease; is a combined oxidative phosphorylation deficiency
Evidence codes: IEA electronic annotation

Associated genes (1):
- Mrps2 (mitochondrial ribosomal protein S2): implicated via orthology, IEA based on MRPS2 (Hsa)
